Relations of Homo sapiens VPS18 in curated interaction databases, through Pathway Commons

VPS18 interacts with AKTIP (BioGRID/HPRD) [PMID 18799622]; ALDOA (IntAct/BioGRID) [PMID 26496610]; ATG9A (BioGRID) [PMID 34369648]; B4GALT2 (BioGRID) [PMID 33961781]; BICD2 (BioGRID) [PMID 33961781]; BIN1 (IntAct/BioGRID) [PMID 26496610]; C3orf18 (BioGRID) [PMID 33961781]; C9orf163 (BioGRID) [PMID 33961781]; CACNG8 (BioGRID) [PMID 33961781]; CCNA1 (IntAct/BioGRID) [PMID 17353931]; CCNF (BioGRID) [PMID 36114006]; CCT8L2 (BioGRID) [PMID 33961781]; CFAP184 (BioGRID) [PMID 33961781]; CIAO2A (BioGRID) [PMID 33961781]; COPB1 (BioGRID) [PMID 21988832]; CRYBB3 (BioGRID) [PMID 33961781]; CT55 (IntAct/BioGRID) [PMID 26186194, 28514442, 33961781]; D2HGDH (BioGRID) [PMID 33961781]; DHFR (BioGRID) [PMID 33961781]; DISC1 (BioGRID) [PMID 33961781]; DNAJB5 (IntAct/BioGRID) [PMID 26496610]; DUSP16 (BioGRID) [PMID 33961781]; EDEM1 (BioGRID) [PMID 32423001]; EEA1 (BioGRID) [PMID 35831314]; EFNA4 (BioGRID) [PMID 33961781].
VPS18 interacts with EIF4G1 (BioGRID) [PMID 35831314]; ELMO3 (IntAct/BioGRID) [PMID 26496610]; EP300 (BioGRID) [PMID 21988832]; ESR2 (BioGRID) [PMID 29509190]; FAM167A (BioGRID) [PMID 33961781]; GGA1 (BioGRID) [PMID 16996030]; GGA2 (BioGRID) [PMID 16996030]; GGA3 (BioGRID) [PMID 16996030]; H2AP (BioGRID) [PMID 33961781]; HOOK1 (BioGRID/HPRD) [PMID 18799622, 35831314]; HOOK3 (BioGRID) [PMID 35831314]; HSP90AA1 (BioGRID) [PMID 22939624]; HSP90AB1 (IntAct) [PMID 22939624]; HTRA2 (IntAct/BioGRID) [PMID 31617661]; IFT20 (BioGRID) [PMID 33961781]; IMMP1L (IntAct/BioGRID) [PMID 31617661]; IMMP2L (IntAct/BioGRID) [PMID 31617661]; IQGAP1 (BioGRID) [PMID 27684187]; KRT2 (BioGRID) [PMID 33961781]; KRT38 (BioGRID) [PMID 33961781]; LAMP2 (BioGRID) [PMID 34079125]; LAMTOR1 (BioGRID) [PMID 34079125]; LDLRAD4 (IntAct/BioGRID) [PMID 26186194, 28514442, 33961781]; LINC01565 (BioGRID) [PMID 33961781]; LSG1 (BioGRID) [PMID 35271311].
VPS18 interacts with LYPD4 (IntAct/BioGRID) [PMID 28514442, 33961781]; MAPK6 (IntAct/BioGRID) [PMID 26972000]; MED23 (IntAct/BioGRID) [PMID 25281560]; MIA3 (IntAct/BioGRID) [PMID 26496610]; MON1B (IntAct/BioGRID) [PMID 20434987]; MTA1 (IntAct/BioGRID) [PMID 26496610]; NDUFV3 (IntAct/BioGRID) [PMID 26496610]; NEK4 (IntAct/BioGRID) [PMID 25798074]; NTRK1 (BioGRID) [PMID 25921289]; OBSCN (IntAct/BioGRID) [PMID 26496610]; PLEKHA4 (BioGRID) [PMID 31091453]; PLEKHG7 (BioGRID) [PMID 33961781]; PLEKHM1 (IntAct/BioGRID) [PMID 28325809, 33452816]; PMM1 (BioGRID) [PMID 33961781]; POLR3A (BioGRID) [PMID 22939629]; PRSS1 (IntAct/BioGRID) [PMID 26496610]; RAB11A (BioGRID) [PMID 34079125]; RAB4A (BioGRID) [PMID 34079125]; RAB5A (IntAct/BioGRID) [PMID 29568061, 34079125]; RAB7A (BioGRID) [PMID 25445562, 28325809, 34432599]; RAB9A (BioGRID) [PMID 34079125]; RAF1 (IntAct/BioGRID) [PMID 32707033]; RECQL4 (BioGRID) [PMID 29229926]; RIGI (BioGRID) [PMID 32513696]; RILP (IntAct/BioGRID) [PMID 25445562].
VPS18 interacts with RSRC1 (IntAct/BioGRID) [PMID 26496610]; SCLY (IntAct/BioGRID) [PMID 26496610]; SEMA4C (BioGRID) [PMID 33961781]; SERINC1 (IntAct/BioGRID) [PMID 26496610]; SHANK3 (IntAct/BioGRID) [PMID 21653829]; SLC25A18 (BioGRID) [PMID 33961781]; SRPK1 (BioGRID) [PMID 36736316]; SRRM1 (IntAct/BioGRID) [PMID 26496610]; STK4 (BioGRID) [PMID 35831314]; STX17 (IntAct/BioGRID) [PMID 24554770]; STX1A (BIND/BioGRID/HPRD) [PMID 14623309, 17027648]; STX6 (BIND/HPRD) [PMID 14623309]; STX7 (BIND/IntAct/BioGRID/HPRD) [PMID 11382755, 14623309]; STX8 (BIND/HPRD) [PMID 14623309]; STXBP1 (BioGRID) [PMID 17027648]; SULT1C4 (BioGRID) [PMID 33961781]; SYNPO2 (BioGRID) [PMID 23434281]; TECPR2 (IntAct/BioGRID) [PMID 28514442, 33961781]; TGFBRAP1 (IntAct/BioGRID) [PMID 26496610, 33961781, 35271311, 35831314]; TGOLN2 (IntAct/BioGRID) [PMID 29568061]; TJAP1 (IntAct/BioGRID) [PMID 26496610]; TRIM67 (BioGRID) [PMID 36215168]; TSEN2 (IntAct/BioGRID) [PMID 26496610]; UBE2D2 (BioGRID) [PMID 16996030]; UBXN6 (BioGRID) [PMID 33961781].
VPS18 interacts with UPP1 (IntAct/BioGRID) [PMID 26496610]; UTP20 (BioGRID) [PMID 22939629]; UVRAG (IntAct/BioGRID/HPRD) [PMID 18552835, 20562859]; UXS1 (IntAct/BioGRID) [PMID 28514442, 33961781]; VCP (IntAct/BioGRID) [PMID 26496610]; VIPR2 (IntAct/BioGRID) [PMID 28514442, 33961781]; VIRMA (BioGRID) [PMID 29507755]; VPS11 (IntAct/BioGRID/HPRD) [PMID 11382755, 23901104, 25783203, 26186194, 26496610, 28514442 and 4 more]; VPS16 (IntAct/BioGRID/HPRD) [PMID 11382755, 22939629, 23901104, 25783203, 26463206, 26496610 and 1 more]; VPS33A (IntAct/BioGRID/HPRD) [PMID 11382755, 22939629, 24554770, 25783203, 26344197, 26463206 and 5 more]; VPS39 (IntAct/BioGRID) [PMID 33422265]; VPS41 (IntAct/BioGRID) [PMID 22939629, 23901104, 25783203, 26186194, 26463206, 26496610 and 5 more]; VPS45 (BIND/HPRD) [PMID 14623309]; VPS8 (IntAct/BioGRID) [PMID 26496610, 28931724, 35271311, 35831314]; WHAMMP3 (BioGRID) [PMID 33961781]; ZGRF1 (IntAct/BioGRID) [PMID 26496610]; ZRANB1 (BioGRID) [PMID 35944360]; ZUP1 (BioGRID) [PMID 29576527].
VPS18 is in a complex with AKTIP (CORUM) [PMID 18799622]; EEA1 (CORUM) [PMID 16143105]; HOOK1 (CORUM) [PMID 18799622]; RAB5A (CORUM) [PMID 16143105]; STX7 (CORUM) [PMID 11382755]; TGFBRAP1 (IntAct/CORUM) [PMID 14681455, 23351085, 26463206, 29778605, 31092635]; VPS11 (IntAct/CORUM) [PMID 11382755, 14681455, 16143105, 23351085, 24554770, 26463206 and 2 more]; VPS16 (IntAct/CORUM) [PMID 11382755, 14681455, 16143105, 23351085, 24554770, 26463206 and 2 more]; VPS33A (IntAct/CORUM) [PMID 14681455, 23351085, 24554770, 26463206, 29778605, 31092635]; VPS39 (IntAct/CORUM) [PMID 14681455, 16143105, 23351085, 24554770, 26463206, 29778605]; VPS41 (IntAct/CORUM) [PMID 14681455, 23351085, 24554770, 26463206, 29778605]; VPS8 (IntAct/CORUM) [PMID 14681455, 23351085, 26463206, 29778605, 31092635].